GO term: AUG codon-amino acid adaptor activity
Species: Candida dubliniensis CD36
Database: Gene Ontology annotations
Description: A triplet codon-amino acid adaptor activity that recognizes an AUG codon.
Identifier: GO:0033436
Synonyms: ATG codon-amino acid adaptor activity
Parent terms: is a triplet codon-amino acid adaptor activity
Aspect: molecular function
Evidence codes: ISM sequence model

Genes annotated directly (4):
- tM(CAU)3: enables, ISM PMID:9023104
- tM(CAU)4: enables, ISM PMID:9023104
- tM(CAU)2: enables, ISM PMID:9023104
- tM(CAU)1: enables, ISM PMID:9023104
